autosomal recessive intellectual developmental disorder 83
Rattus norvegicus, Alliance of Genome Resources disease annotations

An autosomal recessive intellectual developmental disorder characterized by global developmental delay with mildly delayed walking (by a few years), mild to moderate intellectual disability, and poor or absent speech that has material basis in homozygous or compound heterozygous mutation in the KICS2 gene on chromosome 12q14.

Identifier: DOID:0061114
Synonyms: MRT83
Parent terms: is a autosomal recessive intellectual developmental disorder
Evidence codes: IEA electronic annotation

Associated genes (1):
- Kics2 (KICSTOR subunit 2): implicated via orthology, IEA based on KICS2 (Hsa)
